# teratocarcinoma

Organism: Rattus norvegicus
Source: Alliance of Genome Resources disease annotations
Evidence codes: IAGP association of genotype and phenotype; IEA electronic annotation

A mixed germ cell tumor that is a mixture of teratoma with embryonal carcinoma, or with choriocarcinoma, or with both.

Associated genes (2):
- Afp (alpha-fetoprotein): marker via orthology, IEA based on AFP (Hsa)
- Dnd1 (DND microRNA-mediated repression inhibitor 1): implicated, IAGP PMID:22655094; IAGP (Dnd1<ter>) PMID:22655094

Identifier: DOID:3305
Synonyms: mixed embryonal carcinoma and teratoma; teratocarcinomas
Parent terms: is a mixed cell type cancer; is a germ cell and embryonal cancer; is a mixed germ cell cancer
